# pyruvate dehydrogenase complex (GO:0045254)

Organism: Mus musculus
Source: miEAA, GO Annotations indirect mature

microRNAs (18):
mmu-miR-1198-5p, mmu-miR-124-3p, mmu-miR-129-1-3p, mmu-miR-129-2-3p, mmu-miR-136-5p, mmu-miR-181a-5p, mmu-miR-1896, mmu-miR-26a-5p, mmu-miR-28a-5p, mmu-miR-3064-5p, mmu-miR-3085-3p, mmu-miR-3099-3p, mmu-miR-3110-5p, mmu-miR-375-3p, mmu-miR-5125, mmu-miR-681, mmu-miR-874-3p, mmu-miR-9-5p
